DNA clamp unloader activity
Canis lupus familiaris, Gene Ontology annotations

Facilitating the opening of the ring structure of the PCNA complex, or any of the related sliding clamp complexes, and their removal from the DNA duplex, driven by ATP hydrolysis.

Identifier: GO:0061860
Synonyms: DNA clamp unloading activity
Parent terms: is a ATP-dependent activity, acting on DNA
Aspect: molecular function
Evidence codes: IBA biological aspect of ancestor; IEA electronic annotation

Genes annotated directly (2):
- ATAD5 (ATPase family AAA domain containing 5): enables, IBA; IEA
- RFC1 (replication factor C subunit 1): enables, IBA; IEA
